# ZNF641 (zinc finger protein 641)

Organism: Homo sapiens
Source: DoRothEA, low-confidence levels D and E
Confidence scale: A (highest, curated) to E (lowest, predicted from motifs or co-expression)

Confidence E, positive mode of regulation (289):
NUAK1, TAOK2, AGO4, SARM1, ASH2L, ARPIN, ANAPC4, ZNF75D, CROT, ZNF45, SNRNP200, SLC36A1, HECTD3, CEP78, ARSD, C19orf12, ICA1L, RABL2A, COG1, EDRF1, PRDM11, RBM45, FPGT, NBPF11, ADD1,
ZC3H10, SETD1B, AGL, SLC9A8, IRAK4, RMDN2, NSMAF, ERMAP, SEC22C, DHX16, ZNF43, KDM3B, HECTD2, DNASE1L1, TK2, ZNF549, UBE3B, TMUB2, STRIP1, BAZ1B, RMDN1, ZNF354C, CYB5R5, DNMT3A, FANCM,
SAAL1, CDK5RAP2, TNRC6C, RDH5, C22orf46P, BCLAF3, USP19, SETDB1, KRIT1, MFN1, RNF170, PGBD1, SNX6, SETDB2, FAM120C, GOPC, MPPE1, TMEM17, C17orf75, ZNF41, TRIM37, TMEM220, EXOC1, HIF1AN, ZBTB14,
CHD8, PHLDB1, SLC35A5, NRDE2, NBN, VPS33A, MTNAP1, MCM3AP, ZNF611, DPY19L3, ZNF318, ERMARD, ERCC3, OGG1, ZNF75A, CASP8, ZNF142, UPF3A, ADNP, CCDC39, KLHDC10, KATNAL1, RABEP1, TMEM168, SLC25A46,
ARSG, RFX5, COX11, YLPM1, ZNF652, SNX14, PIAS3, RCBTB2, PCYT1A, POLI, EEF2K, ZNF589, KPNA1, RAD50, AKAP11, ANKFY1, ZBTB40, FIGN, TLR6, FKTN, MAN2B2, PMS2, RMP64, INTS8, SENP7,
C6orf89, ZNF594, BRD3, EXOC7, PIGC, FAM120B, PARP4, TEX261, CC2D1B, ZHX3, ZNF397, ADCY6, PIGB, WWP2, ZNF519, ACOT9, INCA1, SLC16A5, GTF2IRD2B, TECPR2, TMX3, DIS3L, IKZF4, ARHGEF11, GINS1,
GIT2, UROD, ANKRD44, DENND10, INPP4A, ARHGEF40, ETAA1, TRIM44, CDC42BPA, COG2, IFT88, KLHL12, SPRY3, INKA2, PSIP1, DNAH1, TMEM62, TMEM14C, CCDC88A, VPS39, TIRAP, CEP63, PIP4K2B, POC5, VPS26B,
C2CD5, SPG11, RAB11FIP2, TTC31, PPIP5K2, ASTE1, CEPT1, FBXW2, ZNF512B, SMIM10L1, FKBP15, SLFN12, TRAPPC6B, DPF2, DNAAF9, RBM22, LANCL1, UBTF, TIA1, HGSNAT, MDC1, KANSL3, SLF2, TFCP2, GOLGA1,
SMARCD1, UBA3, DYNC1LI2, FUS, RUNX1T1, CGRRF1, NME6, CMTR1, WDR11, APC, ZXDC, NBPF12, DDX60L, CAMK2G, ZNF491, TTC13, ZNF662, ZNF235, DDX17, CYP4V2, DDHD2, EIF2B1, ZNF175, LARP7, ZMYM4,
ZFYVE26, ZNF740, EIF2AK4, KDM4A, DCBLD2, KMT5B, ZNF268, ZFP3, ZC3H4, DEPDC5, MTX3, VPS45, ZFP69, SAXO6, ZNF618, CDS2, ZNF33A, DHX33, FAM76A, SEPHS1, ZSCAN29, IFT54, PKN2, RAD51D, VPS52,
WASHC2C, DHX57, SLC35B4, NHLRC3, TRDMT1, IPO9, AGO1, RNF115, COQ10A, FBXO9, CIAO1, PARN, GSAP, EXOG, GPATCH8, FAM168A, LONP2, FECH, SNX15, COQ6, BTN2A1, MAN2A2, BACE1, VSIG10, SCYL3,
RCBTB1, IPO8, SAP30L, CEP120, COX15, ZCCHC4, TUBGCP3, ANKRD52, TNRC6A, DMXL2, VPS11, RFC5, DPY19L4, EXO5
